Organism: Homo sapiens
Source: Probes & Drugs

Targets (4):
- JAK3 (Janus kinase 3): biochemical pActivity 6.71
- KDR (kinase insert domain receptor): biochemical pActivity 6.44
- LCK (LCK proto-oncogene, Src family tyrosine kinase): biochemical pActivity 8.7
- MAPK14 (mitogen-activated protein kinase 14): biochemical pActivity 6.76

Compound: PD080821
